Organism: Danio rerio
Source: ZFIN single-gene phenotypes, by affected structure or process
Aspect: zebrafish anatomy

Genes whose perturbation gives this phenotype (1):
- pknox1.2 (pbx/knotted 1 homeobox 1.2): (aplastic) WT + MO1-pknox1.2 ZDB-PUB-100504-7

Phenotype: pharyngeal pouch 6
Identifier: ZFA:0001132
Synonyms: pharyngeal pouches 6
Parent terms: is a pharyngeal pouches 2-6
